# ube2i

Organism: Homo sapiens
Source: Harmonizome dataset GeneRIF Biological Term Annotations
Set type: biological term
Association: gene-biological term associations from literature-supported statements describing functions of genes
Measurement: association by literature curation

ubiquitin-conjugating enzyme E2I. The modification of proteins with ubiquitin is an important cellular mechanism for targeting abnormal or short-lived proteins for degradation. Ubiquitination involves at least three classes of enzymes: ubiquitin-activating enzymes, or E1s, ubiquitin-conjugating enzymes, or E2s, and ubiquitin-protein ligases, or E3s. This gene encodes a member of the E2 ubiquitin-conjugating enzyme family. Four alternatively spliced transcript variants encoding the same protein have been found for this gene. [provided by RefSeq, Jul 2008] (NCBI Entrez Gene Database, 7329)

Genes (3):
SALL1 UBE2I SUMO1
